Relations of Homo sapiens TLR1 in MSigDB transcription factor motif sets, through Pathway Commons

TLR1 has its expression controlled by FOXJ1; FOXO4; GFI1.